Organism: Xenopus tropicalis
Source: Alliance of Genome Resources disease annotations
Evidence codes: IEA electronic annotation

Associated genes (6):
- myc (MYC proto-oncogene, bHLH transcription factor): implicated via orthology, IEA based on MYC (Hsa)
- kcnn4 (potassium channel, calcium activated intermediate/small conductance subfamily N alpha, member 4): marker via orthology, IEA based on KCNN4 (Hsa) | implicated via orthology, IEA based on KCNN4 (Hsa)
- stat3 (signal transducer and activator of transcription 3 gene 1): implicated via orthology, IEA based on STAT3 (Hsa)
- tp53 (tumor protein p53): implicated via orthology, IEA based on tp53 (Dre)
- stat3.2 (signal transducer and activator of transcription 3, gene 2): implicated via orthology, IEA based on STAT3 (Hsa)
- ptprb (protein tyrosine phosphatase, receptor type B): implicated via orthology, IEA based on PTPRB (Hsa)

Further genes annotated to more specific terms (2):
pik3ca, kdr

Disease: angiosarcoma
A vascular cancer that derives from the cells that line the walls of blood vessels or lymphatic vessels.
Identifier: DOID:0001816
Synonyms: angiosarcomas; hemangiosarcoma; hemangiosarcomas
Parent terms: is a sarcoma; is a vascular cancer
Child terms with annotated genes: breast angiosarcoma (3)
